Dexamethasone-suppressible primary hyperaldosteronism
Homo sapiens, Human Phenotype Ontology gene annotations

A form of primary hyperaldosteronism in which the overproduction of aldosterone can be suppressed by the administration of dexamethasone.

Identifier: HP:0011739
Parent terms: is a Primary hyperaldosteronism

Genes with this phenotype in their diseases (3):
- CACNA1D (calcium voltage-gated channel subunit alpha1 D): Primary hyperaldosteronism-seizures-neurological abnormalities syndrome (ORPHA:369929)
- CLCN2 (chloride voltage-gated channel 2): Familial hyperaldosteronism type II (ORPHA:404)
- KCNJ5 (potassium inwardly rectifying channel subfamily J member 5): Familial hyperaldosteronism type III (ORPHA:251274)
